PMC2755790__F1
Homo sapiens, Harmonizome dataset PFOCR Pathway Figure Associations 2024

Network analysis of differentially expressed proteins (red symbols) involved in arteriogenesis (Pathway Figure Optical Character Recognition, )

Study: PMC2755790
Link: https://pfocr.wikipathways.org/figures/PMC2755790__F1.html
Set type: pathway
Association: protein-pathway associations extracted from figures in published literature
Measurement: association by literature curation

Genes (10):
RHOA ABRA JUN DSTN SRF NOS2 NOS1 EFNB2 NOS3 FN1
